# GOBP_POSITIVE_REGULATION_OF_VASCULAR_PERMEABILITY

Organism: Homo sapiens
Source: MSigDB 2026.2.Hs, GO biological process

positive regulation of vascular permeability

Members (19):
ANGPT1, EHF, OCLN, TACR1, TJP1, TJP2, TACR2, BMP6, TRPV4, ZG16B, FGFBP3, UCN, TGFB1, VEGFA, TJP3, SPRY1, PDE2A, APOE, PDE3A

Exact source: GO:0043117
